cellular response to erythropoietin
Homo sapiens, miEAA, miRPathDB GO Biological process mature

microRNAs (2):
- hsa-miR-125b-5p
- hsa-miR-503-5p
